Set: Neutral lipid storage disease with myopathy
Species: Homo sapiens
Database: Enrichr library Rare Diseases GeneRIF ARCHS4 Predictions
Set type: genes associated with a disease
Resource: https://www.ncbi.nlm.nih.gov/gene/about-generif

Genes (200):
ACSL1, HELZ2, NIPAL4, CEBPA, CASP5, CCR5, USP12, SGPP2, MGLL, INSIG1, STAB1, RAB20, SRC, FABP4, STBD1, CHMP4B, FUCA1, EPOP, EMILIN2, PPIF, ABCD1, AMPD3, LILRB2, CDKN1A, NFKBIE,
TMBIM1, IFIH1, AQP7, CIDEC, KCNN4, IRF5, LILRB4, DGAT2, RNASE1, ACOT2, ALDH2, TNFSF9, MAOA, IL27, SOCS1, TRAF1, SLC43A2, CD163, IFI35, SIGLEC1, MMP19, ZNRF2, LGMN, PSTPIP2, MAP2K3,
MSC, SLC49A3, MOB3C, AIFM2, IL10, ZC3H12A, C1QC, IL1B, UNC93B1, AOC3, FOLR2, ACADS, GPD1, ACOD1, SLC2A6, TRIM25, SQOR, ISG15, IL6, ASAH1, NR1H3, IL1RN, AGPAT2, OASL, RASL11A,
XXBAC-BPG116M5.17, PLIN1, GPR132, LIPE, PDE4DIP, TNFRSF1B, GADD45B, PFKFB3, C1QA, ABTB2, IL15RA, CCL3L1, NINJ1, TYMP, KMO, WI2-1896O14.1, TPRA1, RNF19B, FTL, SOD2, GCH1, CTSZ, OGFR, PDGFB, SLAMF7,
LILRB5, G0S2, FTH1, GRAMD1A, SPHK1, CFD, LPL, STX11, PTGS2, PILRA, CD274, LDHD, FCAMR, SLAMF1, TNIP3, SLC15A3, SERPINB2, TOM1, DUSP5, NFKB2, ADI1, SPSB1, LAP3, PTPN1, ARHGAP10,
PML, FCGRT, GPAM, CXCL2, TSLP, RILP, BATF2, DUSP2, TSPAN33, BCL3, ACACB, IRAK2, TNFAIP2, BLVRB, STAT5A, FLVCR2, DRAM1, SLC43A3, ADIPOQ, RAB7B, MMP9, CXCL3, CREG1, GPR84, TRARG1,
TNIP1, CD68, ATF5, GPT, MAN2B1, GRN, DHX58, C14orf180, RETSAT, GM2A, LACTB, ACSS2, TRIP10, IFNGR2, CXCL8, CCL3L3, TNFAIP8, OSGIN1, NFKB1, PRKCD, SOCS3, ADORA2A, CCRL2, STK40, CD40,
TICAM1, CTSA, ME1, CEBPB, EHD1, SELENOP, PIM3, PLAUR, NEURL3, CTSD, NPC2, CLCF1, PC, CCL3, RELB, FFAR3, ACADVL, METRNL, FNIP2, CH507-9B2.1, COXFA4L3, GPX4, MAPKAPK2, SBNO2, IER3
